Gene list: 1v4 super overlap set
Species: Homo sapiens
Database: Enrichr library Enrichr Users Contributed Lists 2020
Set type: gene lists contributed by users
Resource: https://maayanlab.cloud/Enrichr

Genes (1350):
ABCC2, ABCC5, ABHD2, ABL1, ACAA1, ACER3, ACSL1, ACTL6A, ACTR1A, ACVR2A, ADAM19, ADAM8, ADAM9, ADAMTSL4, ADAP2, ADAT1, ADCY9, ADHFE1, ADM, ADNP, ADORA3, ADTRP, AEBP2, AFF1, AFG2A,
AGFG1, AGO1, AGPAT5, AGRP, AGTPBP1, AIF1, ALAS1, ALDH1A3, ALDH1L1, ALDH2, ALDH3A1, ALDH3B1, ALDH4A1, ALOX15, ALOX5, ALPK1, ALPL, AMACR, AMBRA1, AMPD3, ANKAR, ANKFY1, ANKRD28, ANKRD29, ANKRD50,
ANKS1A, ANO6, ANO7, ANPEP, ANTXR1, ANXA3, AOAH, AOX2P, AP1M1, AP2A2, AP3B2, AP4S1, APBB1IP, APC, APCDD1, APOBR, AQP3, AQP9, ARAP1, AREG, ARFIP1, ARG1, ARHGAP10, ARHGAP18, ARHGAP26,
ARHGAP27, ARHGAP29, ARHGAP31, ARHGAP42, ARHGEF1, ARHGEF10, ARHGEF11, ARHGEF3, ARHGEF40, ARID3A, ARID5A, ARL11, ARL4D, ARL9, ARMC12, ARMC9, ARRB2, ARRDC4, ARSB, ART4, ASAP1, ASB8, ASGR2, ASPH, ASRGL1,
ATF6, ATF7IP, ATG16L2, ATP2B4, ATP6V1C1, ATP8A2, ATP9A, AUH, B3GNT5, B4GALT2, B4GALT5, B9D1, BAALC, BACE2, BAHCC1, BASP1, BAZ2B, BCAR3, BCL2A1, BCL2L11, BCL2L15, BCL3, BCL6, BCO1, BCO2,
BCORL1, BDH1, BEND7, BEST1, BHLHA15, BIRC3, BLNK, BMP10, BMX, BNIP3L, BOD1, BOD1L2, BRAF, BRD1, BTBD19, BTG3, BTLA, BUB1, BUB1B, C1QTNF3, C1R, C1RL, C2, CA4, CABLES1,
CACNA1C, CACNA1E, CALCRL, CAMK2G, CAMKK2, CAMKMT, CAMSAP3, CAPNS2, CARD6, CASP4, CASP5, CASZ1, CAV1, CBFA2T2, CBS, CCBE1, CCDC112, CCDC12, CCDC141, CCDC150, CCDC167, CCDC17, CCDC43, CCDC71L, CCDC8,
CCDC88C, CCDC92, CCL2, CCL22, CCL8, CCNA2, CCNB1, CCNE2, CCNF, CCNJL, CCNY, CCR1, CCR3, CD109, CD14, CD163, CD177, CD24, CD300C, CD300E, CD300LF, CD302, CD34, CD36, CD38,
CD40LG, CD44, CD55, CD59, CD63, CD68, CD9, CD93, CDC20, CDC25A, CDC42EP2, CDC42EP3, CDC45, CDCA5, CDH1, CDH23, CDH26, CDH9, CDK1, CDK5RAP1, CDK5RAP2, CDK6, CDKL5, CDKN2AIP, CDKN2D,
CEACAM3, CEACAM4, CEBPA, CEBPB, CEBPD, CECR2, CELSR3, CENPE, CENPM, CEP41, CFLAR, CHAC2, CHD7, CHKA, CHMP4C, CHST15, CHST5, CHST6, CHSY1, CITED4, CKS2, CLDN12, CLEC12A, CLEC4D, CLEC7A,
CLMN, CMAHP, CMC1, CMIP, CMSS1, CMTM1, CNGA4, CNOT4, CNTNAP3, CNTNAP3B, CNTNAP3C, COG3, COG8, COL23A1, COL8A2, COPG1, COX6B2, CPA3, CPEB3, CPEB4, CPQ, CPSF3, CR1, CR1L, CREB1,
CREB5, CRIM1, CRY2, CRYL1, CSF2RA, CSF2RB, CSF3R, CSGALNACT1, CSNK2A1, CSNK2A3, CSRNP1, CST7, CTBP2, CTF1, CTNNBIP1, CUEDC1, CUL1, CUX1, CXCL16, CYP19A1, CYP1B1, CYSTM1, CYTH4, DACH1, DAG1,
DCTN2, DDAH2, DENND3, DENND4A, DENND5A, DENND5B, DEPDC1, DEPDC1B, DEPDC7, DERL3, DGAT2, DHRS13, DHRS9, DHX29, DHX34, DISC1, DLGAP1, DNAJB12, DNMT3A, DOCK4, DOCK5, DOCK7, DOK1, DOK3, DOK4,
DPH5, DPPA2, DPY19L3, DPYD, DPYSL2, DRC8, DRC9, DRG1, DSC2, DSE, DSTYK, DTX1, DUSP10, DUSP3, DYRK1A, DYSF, E2F1, E2F5, ECE1, ECHDC3, EDNRB, EFR3B, EHBP1L1, EIF3A, EIF4E3,
ELF3, ELL, ELL2, EMC1, EMC8, EME1, EMILIN2, ENDOU, ENPP2, ENTPD1, EPB41, EPC2, EPCAM, ERI2, ERICH1, ERMARD, ERRFI1, ETS2, ETV6, EXOC6, EXT1, F2RL1, F3, F5, FA2H,
FAM110B, FAM171A1, FAM193B, FAM20A, FAM20C, FAM53C, FANCL, FBLN7, FBP1, FBRSL1, FBXL18, FBXL5, FBXO27, FBXW11, FCAMR, FCER1G, FCER2, FCGR1A, FCGR1BP, FCGR2A, FCGRT, FES, FFAR2, FFAR3, FGD2,
FGD4, FGF11, FGR, FKBP5, FKBP9, FLI1, FLOT1, FLOT2, FLVCR2, FNDC3B, FNIP1, FOSL2, FOXK1, FOXK2, FOXN3, FPR1, FRAT2, FRMD4B, FSTL4, FTO, FTSJ3, FUT1, FUT7, FZD6, GAB2,
GAB4, GADD45A, GALNT14, GALNT3, GAPVD1, GAS7, GBGT1, GCA, GCLM, GDA, GFI1, GGH, GGT1, GGT2P, GGT3P, GGTLC1, GGTLC2, GGTLC3, GINS3, GLDC, GLS, GLT1D1, GLUL, GMDS, GMIP,
GNA12, GNAQ, GNB2, GNG10, GNS, GP1BA, GP2, GPCPD1, GPD2, GPN3, GPR141, GPR155, GPR179, GPR18, GPR183, GPR42, GPRC5D, GPSM2, GPX3, GRAMD1A, GRB10, GRB7, GRIN3B, GRM6, GSAP,
GSE1, GSK3B, GSN, GTPBP1, GXYLT2, GYG1, HAL, HAPLN4, HAUS2, HAUS4, HCAR2, HCAR3, HCK, HDAC4, HEATR5A, HELLS, HEPH, HEY1, HGF, HIP1, HIPK3, HIVEP3, HJURP, HK2, HK3,
HM13, HMBOX1, HMGCL, HMMR, HMOX1, HNRNPUL1, HOPX, HOXB3, HPCAL1, HPN, HRH2, HS1BP3, HSD17B12, HSD17B2, HSD3B7, HSPG2, HTR3A, HTR3B, HTRA1, IBA57, ICAM1, ICAM5, ICE2, ID2, ID3,
IER5L, IFFO1, IFI30, IFNGR1, IFRD1, IFT56, IGF1R, IGF2BP2, IGFBP2, IGHG1, IGHG2, IGHG3, IGHG4, IGLL1, IGLL5, IL10, IL13RA1, IL17RA, IL18RAP, IL1B, IL1R1, IL1R2, IL1RAP, IL1RN, IL23A,
IL27, IL27RA, IL4R, IL5RA, ILDR1, IMPA2, IMPDH1, INPP5A, INSC, IQCE, IQGAP2, IQGAP3, IRAK2, IRAK3, IRS2, ITGA2B, ITGA6, ITGA7, ITGAD, ITGAM, ITGAX, ITIH1, ITM2C, ITPKB, JADE3,
JAK3, JARID2, JUNB, KAT6B, KCNA6, KCNAB2, KCNJ15, KCNJ2, KCNQ1OT1, KCNQ5, KCTD12, KCTD6, KDM2B, KDM6B, KHDC1, KHDC1L, KIAA0319, KIAA0319L, KIAA0825, KIF11, KIF13A, KIF13B, KIF18A, KIF1B, KIF21B,
KIF2C, KIF5C, KIFC1, KIFC3, KLF13, KLF5, KLF7, KLHL14, KLHL18, KLHL2, KPNA1, KREMEN1, LAMA2, LAPTM4A, LARP4B, LATS2, LBH, LCN2, LCP2, LDB2, LDLRAD2, LGALS12, LGALSL, LILRA1, LILRA2,
LILRA3, LILRA4, LILRA5, LILRA6, LILRB1, LILRB2, LILRB5, LIMK2, LIN28A, LIN7A, LIPM, LIPN, LITAF, LMNB1, LMO7, LMTK1, LMTK3, LOXL1, LPAR2, LPCAT1, LPCAT2, LPCAT3, LPGAT1, LPIN1, LRCH2,
LRFN1, LRG1, LRP1, LRP5, LRRC20, LRRC25, LRRC4, LRRC46, LRRC47, LRRFIP1, LRRN4, LRRN4CL, LSM12, LTA4H, LTBP1, LTBP2, LTBR, LY86, LYN, LYPD8, LYVE1, LYZL1, LYZL2, LYZL4, MAB21L3,
MACC1, MAD1L1, MAD2L1BP, MAFB, MAK, MALAT1, MAML2, MAML3, MAP1LC3A, MAP2K6, MAP3K6, MAPK14, MARCO, MARVELD2, MAST4, MBD6, MBNL1, MBOAT2, MBOAT7, MCCC1, MCPH1, MCTP2, MCU, MCUR1, MED12L,
MEF2A, MEF2C, MEFV, MERTK, METRNL, METTL22, MFSD6, MGAM, MGAT5, MGRN1, MICAL1, MIDN, MIPEP, MIR3064, MIR30C2, MKNK1, MKS1, MLKL, MLLT1, MMP14, MMP19, MMP25, MPO, MPP7, MPRIP,
MPZL2, MPZL3, MS4A3, MS4A4A, MS4A4E, MSI2, MSL3, MTF1, MTHFD1L, MTMR3, MXD1, MXD3, MYB, MYBPC3, MYBPHL, MYCT1, MYD88, MYLK3, MYO10, MYO1D, MYO7A, MYOF, MYOM2, MYOZ3, MYT1L,
MZB1, NAA15, NADK, NADK2, NAIP, NAMPT, NARF, NAV3, NBEAL2, NCAPG2, NCF2, NCF4, NCK2, NCKAP5L, NCOA2, NCOR2, NDC80, NDEL1, NDRG1, NEAT1, NECAB1, NECAP1, NEDD4, NET1, NFAM1,
NFE2, NFIC, NFIL3, NFKBIA, NFKBIZ, NFRKB, NID1, NLK, NLRC4, NLRP12, NLRP3, NLRP6, NMNAT2, NNAT, NOL3, NOP10, NOS3, NOTCH1, NOTCH2, NOXRED1, NPC1, NPHP4, NPTX1, NQO2, NR2E1,
NRADDP, NRP2, NSUN7, NUCKS1, NUDT16, NUF2, NUMB, NUP93, NUSAP1, NXNL2, OGDH, OGFOD3, OLA1, OLFM4, OLFML2B, OPLAH, OSBPL10, OSBPL1A, OSCAR, OSGIN1, OSM, OXCT1, P2RY13, P2RY2, P4HB,
PACSIN2, PADI2, PALM, PARG, PARM1, PCGF3, PCSK1, PCSK5, PCSK6, PDE1B, PDE8B, PDHA1, PDLIM7, PDXDC1, PDXDC2P, PELI1, PERP, PEX5, PFKFB2, PFKFB3, PFKFB4, PGD, PGLYRP2, PGS1, PHC2,
PHF21A, PHTF1, PHYHIP, PI4KB, PIGV, PIK3R5, PIK3R6, PIM3, PIN4, PITRM1, PKP2, PLAC8, PLAGL1, PLAUR, PLB1, PLBD1, PLCH1, PLD1, PLGRKT, PLIN3, PLIN4, PLIN5, PLK4, PLSCR1, PLTP,
PLXNC1, PMAIP1, PMFBP1, POLD2, POLQ, POLR2C, POP1, POR, POU2F1, PPARG, PPCDC, PPEF1, PPIL6, PPM1B, PPM1F, PPP1R3B, PPP1R3D, PPP2R2B, PPP4R1, PPP4R2, PRAM1, PRC1, PRDM1, PRDM15, PRDM16,
PRDM5, PRDX1, PREP, PREX2, PRKAG2, PRKAR1A, PRKAR1B, PRKCD, PRKCZ, PRKD3, PROK2, PROM1, PRPSAP1, PRR23A, PRR23B, PRR23C, PRSS57, PTAFR, PTEN, PTGR1, PTPRE, PTPRJ, PTTG1, PTTG2, PTTG3P,
PUF60, PWWP2B, PXN, PXT1, PXYLP1, PYGL, PYURF, QDPR, QSOX1, QTGAL, RAB11FIP1, RAB11FIP3, RAB31, RAB3D, RAB5C, RAD51, RAD51B, RAI1, RALB, RALGAPA2, RAP1B, RAP1BL, RAPGEF3, RAPGEFL1, RARA,
RASA3, RASGEF1C, RASGRP4, RASSF9, RB1, RBBP9, RBFOX2, RBL2, RBM47, RBP7, RBPJ, RBPMS, RCC1, RCVRN, RDX, RECQL4, REEP4, RELT, REM2, REPS2, RFNG, RFX2, RFX7, RHOJ, RHOU,
RIBC2, RMDN2, RMI2, RNASE10, RNASE9, RNASEH2B, RND1, RNF144B, RNF149, RNF24, ROPN1L, ROR1, RPL39L, RPN1, RPS6KA1, RPS6KA2, RPTOR, RRM2B, RRP12, RSPRY1, RTN3, RTP4, RUFY1, RUNX2, RXRA,
S100A7, S100A7A, S100A7P3, S100A8, S100Z, SAMD13, SAMD4A, SASH1, SAT1, SBF2, SBNO2, SC5D, SCFD2, SCN1B, SCRIB, SDC1, SDCCAG8, SECTM1, SEL1L3, SEMA4A, SEMA5A, SEMA6B, SENP6, SERINC5, SERPINA1,
SERPINB1, SERPINB6, SERPING1, SERPINI1, SESN3, SESTD1, SF3B1, SFXN4, SGK1, SGMS2, SH2B2, SH2D2A, SH3GLB1, SH3PXD2B, SH3RF3, SHC1, SHKBP1, SHPRH, SHROOM4, SIPA1L1, SIPA1L2, SIRPA, SIRPB1, SIRPD, SIRPG,
SLA, SLC11A1, SLC12A6, SLC12A9, SLC15A3, SLC16A1, SLC16A14, SLC16A3, SLC16A4, SLC16A6, SLC19A1, SLC1A2, SLC1A3, SLC22A15, SLC22A4, SLC24A4, SLC25A24, SLC25A30, SLC25A37, SLC25A4, SLC25A42, SLC25A44, SLC26A8, SLC2A14, SLC2A3,
SLC36A1, SLC37A1, SLC37A3, SLC38A10, SLC39A10, SLC39A13, SLC40A1, SLC44A4, SLC45A4, SLC4A9, SLC5A6, SLC67A1, SLC6A6, SLC7A11, SLC7A7, SLC7A8, SLC8A1, SLC9A8, SLC9D1, SLPI, SMCO4, SMG6, SMIM14, SMIM3, SMPD3,
SMPDL3A, SNTB1, SNX1, SNX18, SNX21, SNX27, SNX29, SNX29P2, SOCS3, SORCS3, SORL1, SORT1, SOS2, SOX12, SPAG4, SPAG9, SPATA13, SPATA6, SPI1, SPIDR, SPN, SPRED1, SPRED2, SPRY3, SPTB,
SRBD1, SRC, SRCAP, SRPK1, SSH1, SSH2, SSH3, ST14, ST3GAL2, ST3GAL4, ST6GALNAC3, STAB1, STAP2, STARD3, STARD6, STAT5A, STAT5B, STC2, STEAP4, STK3, STK40, STMN1, STRA6, STX3, STX8,
SUCLA2, SUCNR1, SULT1B1, SVIL, SWSAP1, SYN2, SYNPO, SYPL1, SYT16, TACC3, TAF1B, TAF4, TANC1, TAS2R40, TBC1D14, TBC1D30, TBC1D31, TBC1D8, TBCD, TBKBP1, TBL1X, TBL1XR1, TBL1Y, TBX19, TBXAS1,
TCERG1, TCF12, TCF19, TCIRG1, TDRD9, TEAD3, TECPR2, TET2, TFDP1, TFDP3, TFEB, TGFA, TGFB2, TGFBI, THBS4, THOC5, TIAM2, TIMP2, TLE3, TLR1, TLR2, TLR4, TLR5, TLR6, TLR8,
TM4SF5, TMEM120B, TMEM130, TMEM132E, TMEM144, TMEM154, TMEM167B, TMEM170B, TMEM185B, TMEM239, TMEM33, TMEM44, TMEM88, TMPPE, TMPRSS11B, TMT1B, TMTC1, TNFAIP6, TNFRSF10A, TNFRSF10B, TNFRSF10C, TNFRSF10D, TNFRSF13B, TNFRSF17, TNFRSF1A,
TNFRSF8, TNK2, TNNI2, TNR, TNS3, TOM1L2, TOP1MT, TOX, TP53I11, TP53RK, TP63, TPPP, TPRA1, TPRG1, TPX2, TRA2B, TRAF2, TRAK1, TRAPPC12, TRAPPC9, TREM1, TREML2, TRIB1, TRIB2, TRIM11,
TRIM16, TRIM16L, TRIM2, TRIM25, TRIM47, TRIM9, TRIO, TRIP4, TROAP, TRPC4AP, TRPM6, TRPV4, TSEN34, TSGA13, TSHZ3, TSPAN9, TUBA1A, TUBB1, TXNDC5, TYMP, TYMS, UAP1, UBAC2, UBE2H, UBE2R2,
UBE2W, UBE3A, UBE3C, UBR4, UBTD1, UBTF, UBXN2B, UCK2, ULK4, UNC119B, UPB1, UPP1, UQCR11, USP10, USP12, USP3, USP47, USP49, USP8, VASP, VAV1, VAV2, VCAM1, VCAN, VDR,
VGLL4, VPS18, VPS28, VPS53, VPS8, VSIG10, WDFY2, WDFY3, WDR20, WDR25, WDR27, WDR43, WNK1, WSB1, WWTR1, XPNPEP1, XPO6, XXYLT1, XYLT1, ZBTB14, ZBTB16, ZBTB32, ZBTB38, ZBTB47, ZBTB8A,
ZC3H7A, ZDHHC18, ZDHHC19, ZFP36, ZFP36L1, ZFR, ZFYVE16, ZFYVE26, ZHX2, ZMYND15, ZNF185, ZNF438, ZNF467, ZNF516, ZNF608, ZNF703, ZNF710, ZNF821, ZNF827, ZNF880, ZNHIT1, ZSWIM6, ZWINT, ZYX, ZZEF1
